RAPGEFL1 (Homo sapiens): relations recorded in curated interaction databases

RAPGEFL1 interacts with APP (BioGRID) [PMID 21832049]; H2BC9 (IntAct/BioGRID) [PMID 30021884]; LRPAP1 (IntAct/BioGRID) [PMID 30021884]; MLH1 (IntAct/BioGRID) [PMID 20706999]; SHMT2 (BioGRID) [PMID 22658674]; YTHDC1 (BioGRID) [PMID 34048709].